Organism: Homo sapiens
Source: Harmonizome dataset Sanger Dependency Map Cancer Cell Line Proteomics
Set type: cell line
Association: gene-cell line associations by differential expression of genes across cell lines
Measurement: protein expression by mass spectrometry

Higher abundance (100):
- ACAT1 (acetyl-CoA acetyltransferase 1)
- ACBD5 (acyl-CoA binding domain containing 5)
- ACO2 (aconitase 2)
- ACSL1 (acyl-CoA synthetase long chain family member 1)
- ACSS1 (acyl-CoA synthetase short chain family member 1)
- APLP2 (amyloid beta precursor like protein 2)
- APMAP (adipocyte plasma membrane associated protein)
- APP (amyloid beta precursor protein)
- ARHGAP5 (Rho GTPase activating protein 5)
- ARSA (arylsulfatase A)
- ASB6 (ankyrin repeat and SOCS box containing 6)
- B4GAT1 (beta-1,4-glucuronyltransferase 1)
- BRD1 (bromodomain containing 1)
- C19orf12 (chromosome 19 open reading frame 12)
- C8orf82 (chromosome 8 open reading frame 82)
- CAMKK2 (calcium/calmodulin dependent protein kinase kinase 2)
- CCDC167 (coiled-coil domain containing 167)
- CCS (copper chaperone for superoxide dismutase)
- CDC73 (cell division cycle 73)
- CEBPB (CCAAT enhancer binding protein beta)
- CGNL1 (cingulin like 1)
- CHI3L1 (chitinase 3 like 1)
- CLMN (calmin)
- CNOT10 (CCR4-NOT transcription complex subunit 10)
- CPQ (carboxypeptidase Q)
- CPVL (carboxypeptidase vitellogenic like)
- CST3 (cystatin C)
- CYB5R3 (cytochrome b5 reductase 3)
- DARS2 (aspartyl-tRNA synthetase 2, mitochondrial)
- DNAJB11 (DnaJ heat shock protein family (Hsp40) member B11)
- DNAJB6 (DnaJ heat shock protein family (Hsp40) member B6)
- ECH1 (enoyl-CoA hydratase 1)
- ENTPD2 (ectonucleoside triphosphate diphosphohydrolase 2)
- ERBB2 (erb-b2 receptor tyrosine kinase 2)
- FKBP8 (FKBP prolyl isomerase 8)
- GCAT (glycine C-acetyltransferase)
- GCC2 (GRIP and coiled-coil domain containing 2)
- GGT7 (gamma-glutamyltransferase 7)
- GTF2I (general transcription factor IIi)
- GTF3C1 (general transcription factor IIIC subunit 1)
- HSBP1 (heat shock factor binding protein 1)
- HYOU1 (hypoxia up-regulated 1)
- IGSF8 (immunoglobulin superfamily member 8)
- ITM2B (integral membrane protein 2B)
- ITM2C (integral membrane protein 2C)
- ITPR2 (inositol 1,4,5-trisphosphate receptor type 2)
- LAMTOR2 (late endosomal/lysosomal adaptor, MAPK and MTOR activator 2)
- LMAN1 (lectin, mannose binding 1)
- LMAN2L (lectin, mannose binding 2 like)
- LOC105374084
- LOC442389
- LSS (lanosterol synthase)
- LYRM4 (LYR motif containing 4)
- MECP2 (methyl-CpG binding protein 2)
- MECR (mitochondrial trans-2-enoyl-CoA reductase)
- MIA (MIA SH3 domain containing)
- MIEN1 (migration and invasion enhancer 1)
- MPZL1 (myelin protein zero like 1)
- NCLN (nicalin)
- NFS1 (NFS1 cysteine desulfurase)
- NRP2 (neuropilin 2)
- NUP54 (nucleoporin 54)
- PBXIP1 (PBX homeobox interacting protein 1)
- PC (pyruvate carboxylase)
- PCDHB4 (protocadherin beta 4)
- PDIA4 (protein disulfide isomerase family A member 4)
- PDK3 (pyruvate dehydrogenase kinase 3)
- PHYH (phytanoyl-CoA 2-hydroxylase)
- PIGK (phosphatidylinositol glycan anchor biosynthesis class K)
- PLIN2 (perilipin 2)
- PLOD3 (procollagen-lysine,2-oxoglutarate 5-dioxygenase 3)
- PPP1R1B (protein phosphatase 1 regulatory inhibitor subunit 1B)
- PREB (prolactin regulatory element binding)
- PTGR3 (prostaglandin reductase 3)
- PTPN1 (protein tyrosine phosphatase non-receptor type 1)
- PTPRA (protein tyrosine phosphatase receptor type A)
- PTPRF (protein tyrosine phosphatase receptor type F)
- RCC1 (regulator of chromosome condensation 1)
- SCARB1 (scavenger receptor class B member 1)
- SCARB2 (scavenger receptor class B member 2)
- SDC4 (syndecan 4)
- SIN3A (SIN3 transcription regulator family member A)
- SLC39A10 (solute carrier family 39 member 10)
- SMARCA5 (SNF2 related chromatin remodeling ATPase 5)
- SOD2 (superoxide dismutase 2)
- SPOUT1 (SPOUT domain containing methyltransferase 1)
- SRPX (sushi repeat containing protein X-linked)
- SRSF4 (serine and arginine rich splicing factor 4)
- STAG1 (STAG1 cohesin complex component)
- SUN2 (Sad1 and UNC84 domain containing 2)
- TDRKH (tudor and KH domain containing)
- TIMM44 (translocase of inner mitochondrial membrane 44)
- TMEM230 (transmembrane protein 230)
- TMX4 (thioredoxin related transmembrane protein 4)
- TOP1 (DNA topoisomerase I)
- TRABD (TraB domain containing)
- TRIM27 (tripartite motif containing 27)
- YRDC (yrdC N6-threonylcarbamoyltransferase domain containing)
- ZBTB18 (zinc finger and BTB domain containing 18)
- ZMYND8 (zinc finger MYND-type containing 8)

Lower abundance (96):
- USP9X (ubiquitin specific peptidase 9 X-linked)
- GTF2A1 (general transcription factor IIA subunit 1)
- ASCC2 (activating signal cointegrator 1 complex subunit 2)
- GPI (glucose-6-phosphate isomerase)
- SORT1 (sortilin 1)
- RPS29 (ribosomal protein S29)
- XPOT (exportin for tRNA)
- NUFIP2 (nuclear FMR1 interacting protein 2)
- PACS1 (phosphofurin acidic cluster sorting protein 1)
- SPECC1 (sperm antigen with calponin homology and coiled-coil domains 1)
- NUP210 (nucleoporin 210)
- APEH (acylaminoacyl-peptide hydrolase)
- DERL2 (derlin 2)
- VPS29 (VPS29 retromer complex component)
- STX17 (syntaxin 17)
- LACTB (lactamase beta)
- DDX55 (DEAD-box helicase 55)
- BASP1 (brain abundant membrane attached signal protein 1)
- CNTN1 (contactin 1)
- POSTN (periostin)
- SEC23IP (SEC23 interacting protein)
- ARL15 (ARF like GTPase 15)
- AP3M1 (adaptor related protein complex 3 subunit mu 1)
- MAP2K1 (mitogen-activated protein kinase kinase 1)
- KDM3B (lysine demethylase 3B)
- SCCPDH (saccharopine dehydrogenase (putative))
- CDCA3 (cell division cycle associated 3)
- GRAMD1A (GRAM domain containing 1A)
- GSS (glutathione synthetase)
- BAG3 (BAG cochaperone 3)
- KATNAL2 (katanin catalytic subunit A1 like 2)
- EHD4 (EH domain containing 4)
- SETD3 (SET domain containing 3, actin N3(tau)-histidine methyltransferase)
- DAB2 (DAB adaptor protein 2)
- PDZD8 (PDZ domain containing 8)
- MED28 (mediator complex subunit 28)
- SERINC1 (serine incorporator 1)
- LOC105375484 (uncharacterized LOC105375484)
- ITSN2 (intersectin 2)
- MEAF6 (MYST/Esa1 associated factor 6)
- GEMIN6 (gem nuclear organelle associated protein 6)
- CRIPT (CXXC repeat containing interactor of PDZ3 domain)
- NUBP1 (NUBP iron-sulfur cluster assembly factor 1, cytosolic)
- DENND2A (DENN domain containing 2A)
- HERC1 (HECT and RLD domain containing E3 ubiquitin protein ligase family member 1)
- LOXL2 (lysyl oxidase like 2)
- VPS13C (vacuolar protein sorting 13 homolog C)
- SHMT1 (serine hydroxymethyltransferase 1)
- MYO1E (myosin IE)
- TIMCC (TIM double twin CX3C motif chaperone)
- EXOC6B (exocyst complex component 6B)
- AIMP1 (aminoacyl tRNA synthetase complex interacting multifunctional protein 1)
- XXYLT1 (xyloside xylosyltransferase 1)
- PSMA2 (proteasome 20S subunit alpha 2)
- SIPA1L3 (signal induced proliferation associated 1 like 3)
- CHD8 (chromodomain helicase DNA binding protein 8)
- ATP11C (ATPase phospholipid transporting 11C (ATP11C blood group))
- RAD23B (RAD23 nucleotide excision repair protein B)
- VCPIP1 (valosin containing protein interacting protein 1)
- PSMA6 (proteasome 20S subunit alpha 6)
- NMT1 (N-myristoyltransferase 1)
- MINK1 (misshapen like kinase 1)
- YTHDF2 (YTH N6-methyladenosine RNA binding protein F2)
- PCYT2 (phosphate cytidylyltransferase 2, ethanolamine)
- ZNRF2 (zinc and ring finger 2)
- ACOT7 (acyl-CoA thioesterase 7)
- EIF4B (eukaryotic translation initiation factor 4B)
- SLBP (stem-loop histone mRNA binding protein)
- PDCD2L (programmed cell death 2 like)
- PIH1D1 (PIH1 domain containing 1)
- AKR1C3 (aldo-keto reductase family 1 member C3)
- LLPH (LLP homolog, long-term synaptic facilitation factor)
- NAA25 (N-alpha-acetyltransferase 25, NatB auxiliary subunit)
- STK26 (serine/threonine kinase 26)
- KRT72 (keratin 72)
- COPS7A (COP9 signalosome subunit 7A)
- TPD52 (tumor protein D52)
- OCIAD2 (OCIA domain containing 2)
- MAP1S (microtubule associated protein 1S)
- METAP1 (methionyl aminopeptidase 1)
- TRIP12 (thyroid hormone receptor interactor 12)
- NMD3 (NMD3 ribosome export adaptor)
- STAM2 (signal transducing adaptor molecule 2)
- EPS15L1 (epidermal growth factor receptor pathway substrate 15 like 1)
- ENSA (endosulfine alpha)
- POLR3F (RNA polymerase III subunit F)
- PNMA1 (PNMA family member 1)
- AAK1 (AP2 associated kinase 1)
- GALNT7 (polypeptide N-acetylgalactosaminyltransferase 7)
- ATOX1 (antioxidant 1 copper chaperone)
- EXOC5 (exocyst complex component 5)
- RAC1 (Rac family small GTPase 1)
- OSTF1 (osteoclast stimulating factor 1)
- SUPT4H1 (SPT4 homolog, DSIF elongation factor subunit)
- EGLN1 (egl-9 family hypoxia inducible factor 1)
- NAA20 (N-alpha-acetyltransferase 20, NatB catalytic subunit)

Set: HCC1569
cell line derived from Breast Carcinoma Tumour (Cell Model Passports, SIDM00878)
Link: https://cellmodelpassports.sanger.ac.uk/passports/SIDM00878
